presynaptic membrane
Rattus norvegicus, Gene Ontology annotations

A specialized area of membrane of the axon terminal that faces the plasma membrane of the neuron or muscle fiber with which the axon terminal establishes a synaptic junction; many synaptic junctions exhibit structural presynaptic characteristics, such as conical, electron-dense internal protrusions, that distinguish it from the remainder of the axon plasma membrane.

Identifier: GO:0042734
Synonyms: pre-synaptic membrane; presynaptic plasma membrane
Parent terms: is a synaptic membrane; part of presynapse
Child terms with annotated genes: presynaptic active zone membrane (74); presynaptic endocytic zone membrane (13); extrinsic component of presynaptic membrane (18)
Aspect: cellular component
Evidence codes: EXP inferred from experiment; IBA biological aspect of ancestor; IDA direct assay; IEA electronic annotation; IEP expression pattern; IMP mutant phenotype; ISO sequence orthology; ISS sequence or structural similarity; NAS non-traceable author statement

Genes annotated directly (154):
- Cacna1c: is active in, IDA (part of glutamatergic synapse; part of hippocampal formation) PMID:18067152
- Kcnc3: is active in, IDA (part of glutamatergic synapse; part of cerebellum) PMID:20857303; IBA | located in, IEA; ISO
- Scn10a: is active in, IDA (part of glutamatergic synapse; part of dorsal root ganglion) PMID:19162133
- Slc6a11: is active in, IDA (part of GABA-ergic synapse; part of cerebral cortex) PMID:24368619; IDA (part of GABA-ergic synapse; part of cerebral cortex) PMID:25120439
- Atp1a3: is active in, IDA (part of calyx of Held) PMID:17220883; IDA (part of cochlea) PMID:19082858
- Slc22a2: is active in, IDA (part of cholinergic synapse; part of spinal cord) PMID:23958595
- Grin2a (glutamate ionotropic receptor NMDA type subunit 2A): is active in, IDA (part of parallel fiber to Purkinje cell synapse) PMID:19666514 | located in, IDA PMID:16157280; IEA; ISO
- Scn1a: is active in, IDA (part of retina) PMID:18079688
- Efnb2: is active in, IDA (part of glutamatergic synapse; part of neocortex) PMID:19915143
- Psenen: is active in, IDA (part of brain) PMID:20126630; IEP (part of brain) PMID:20126630
- Slc6a9: is active in, IDA (part of parallel fiber to Purkinje cell synapse) PMID:15749988
- Npy1r: is active in, IDA (part of medulla oblongata) PMID:11891789
- Chrna6: is active in, IDA (part of striatum) PMID:24607281; IEP (part of striatum) PMID:24607281; ISS; ISO
- Ptprd: is active in, ISO | located in, IEA
- Picalm: located in, IDA PMID:15558718; IDA PMID:17640037
- Slc6a3: is active in, IDA (part of dopaminergic synapse; part of midbrain) PMID:8551328
- Kcna4: is active in, IDA (part of glutamatergic synapse; part of neocortex) PMID:14615029; IDA (part of glutamatergic synapse; part of hippocampal formation) PMID:14615029 | located in, IDA (part of neocortex; part of pyramidal neuron; part of hippocampal field; part of pyramidal neuron) PMID:14615029
- Kctd16: is active in, IDA (part of hippocampal formation) PMID:20400944 | located in, IEA; ISO
- Prrt2: is active in, ISO | located in, ISS; IEA; ISO
- Gper1: located in, IDA PMID:23822769
- Gabbr2: is active in, IDA (part of glutamatergic synapse; part of hippocampal formation) PMID:14657159; IDA (part of GABA-ergic synapse; part of hippocampal formation) PMID:14657159
- Grip1: located in, IDA PMID:15226318; IDA PMID:16539648
- Ngfr: is active in, IDA (part of neuromuscular junction) PMID:20433604
- Psen1: is active in, IDA (part of brain) PMID:20126630; IEP (part of brain) PMID:20126630
- Gad2: located in, ISS; IEA
- Gria3: is active in, IDA (part of cerebral cortex) PMID:16903873; IEP (part of cerebral cortex) PMID:16903873
- Drd1: is active in, IDA (part of amygdala) PMID:18340460; ISO
- Kcnh1: is active in, IDA (part of cerebellum) PMID:25556795 | located in, IDA PMID:20111597; IEA; ISO
- Chrm2: is active in, IDA (part of glutamatergic synapse; part of striatum) PMID:8182478
- Htr2a: is active in, IDA (part of neocortex) PMID:12535944
- Atp2b2: is active in, ISO | located in, IEA
- Nlgn2: located in, EXP PMID:19859968; IEA; ISO
- Exoc3: is active in, IDA (part of hippocampal formation) PMID:12763070
- Oprk1: is active in, IDA (part of striatum) PMID:11746715
- Sdc2: is active in, IDA (part of glutamatergic synapse; part of brain) PMID:9660869
- Gria1: is active in, IDA (part of cerebral cortex) PMID:16903873; IEP (part of cerebral cortex) PMID:16903873
- Grik4: is active in, IDA (part of glutamatergic synapse; part of dorsal root ganglion) PMID:16360275; IBA; ISO | located in, ISS; IEA; ISO
- Epn1: located in, IDA PMID:16320245
- Slc6a5: is active in, IDA (part of glycinergic synapse; part of spinal cord) PMID:19374720; IDA (part of glycinergic synapse; part of brainstem) PMID:19374720; IEP (part of glycinergic synapse; part of spinal cord) PMID:19374720; IEP (part of glycinergic synapse; part of brainstem) PMID:19374720; 2 more
- Pick1: located in, ISS; ISO
- Lsamp: is active in, IDA PMID:1688937
- Napa: located in, IDA PMID:11718992
- Grm2: is active in, IDA (part of hippocampal formation) PMID:35511883; IMP (part of hippocampal formation) PMID:35511883 | located in, IDA PMID:15993439
- P2rx3: is active in, IDA (part of hippocampal formation) PMID:26801076; IEP (part of hippocampal formation) PMID:26801076
- Kcnc2: is active in, IDA (part of GABA-ergic synapse; part of neocortex) PMID:10531438; IBA | located in, ISS; IEA; ISO
- Syt1: is active in, IEA; ISO | located in, IEA; ISO
- Gria2: is active in, IDA (part of glutamatergic synapse; part of striatum) PMID:15610164; IDA (part of cerebral cortex) PMID:16903873; IEP (part of cerebral cortex) PMID:16903873 | located in, IDA PMID:12554656
- Cdh9: is active in, ISO | located in, IDA (part of Ammon's horn) PMID:21867881
- Gabra5: is active in, IDA (part of GABA-ergic synapse; part of hippocampal formation) PMID:16998906
- Grm8: located in, IDA PMID:15275822
- Ache: located in, IDA PMID:3655326
- Grm7: is active in, IDA (part of glutamatergic synapse; part of hippocampal formation) PMID:8604049 | located in, IDA PMID:9300765; ISO
- Rims2: is active in, IBA | located in, IEA
- Dlg1: located in, IDA PMID:7891172
- Lrfn3: located in, EXP PMID:18227064; IEA
- Slc1a2: is active in, ISO | located in, IDA PMID:11896154
- Adcy8: is active in, ISO | located in, ISS; IEA; ISO
- Slc6a1: is active in, IDA (part of GABA-ergic synapse; part of cerebral cortex) PMID:24368619; IDA (part of GABA-ergic synapse; part of cerebral cortex) PMID:25120439
- Marcks (myristoylated alanine rich protein kinase C substrate): is active in, EXP (part of cerebral cortex) PMID:2332803; IDA (part of cerebral cortex) PMID:2332803
- Kcnq5: is active in, IDA (part of calyx of Held) PMID:17912742; IDA (part of calyx of Held) PMID:21666672
- Cntnap2: is active in, IDA (part of glutamatergic synapse; part of hippocampal formation) PMID:26217189; IDA (part of GABA-ergic synapse; part of hippocampal formation) PMID:26217189
- Htr3a: is active in, IDA (part of dorsal root ganglion) PMID:11876772; IDA (part of spinal cord) PMID:12592509
- Ncam1: is active in, IDA (part of glutamatergic synapse; part of caudate-putamen) PMID:2592994
- Stx1a: is active in, IDA (part of cerebellum) PMID:8301329 | located in, IDA PMID:12093152
- Nrxn2: located in, ISS; IEA
- Napb: located in, IDA PMID:11718992
- Atp2b3: is active in, IDA (part of parallel fiber to Purkinje cell synapse) PMID:17183553; IDA (part of glutamatergic synapse; part of cerebellum) PMID:17183553 | located in, IDA PMID:17183553; IEA
- Stx1b: located in, IDA PMID:12093152
- Grik5: is active in, IDA (part of glutamatergic synapse; part of dorsal root ganglion) PMID:16360275; IDA (part of cerebral cortex) PMID:16903873; IEP (part of cerebral cortex) PMID:16903873; IBA; 1 more | located in, ISS; IEA; ISO
- Lpar1: is active in, IDA (part of glutamatergic synapse; part of medulla oblongata) PMID:25996636
- Efnb3: is active in, IBA; ISO
- Kcna2: is active in, IDA (part of calyx of Held) PMID:14614103 | located in, ISS; IEA; ISO
- Psen2: is active in, IDA (part of brain) PMID:20126630; IEP (part of brain) PMID:20126630
- L1cam: is active in, ISO | located in, ISO
- Kctd12: is active in, IDA (part of hippocampal formation) PMID:20400944; ISO | located in, IEA; ISO
- Syap1: located in, IEA; ISO
- Chrm4: is active in, IDA (part of glutamatergic synapse; part of striatum) PMID:8182478
- Glra1: is active in, IDA (part of calyx of Held) PMID:23175852
- Gpc4: is active in, IDA (part of glutamatergic synapse; part of hippocampal formation) PMID:23911103; IMP (part of glutamatergic synapse; part of hippocampal formation) PMID:23911103
- Chrnb2 (cholinergic receptor nicotinic beta 2 subunit): is active in, IDA (part of striatum) PMID:24607281; IEP (part of striatum) PMID:24607281; ISO | located in, IEA
- Kcna3 (potassium voltage-gated channel subfamily A member 3): is active in, IDA (part of calyx of Held) PMID:14614103
- Grik2: is active in, IBA | located in, IEA; ISO
- Cadm3: is active in, IBA; ISO
- Flrt3: located in, EXP PMID:15485775; ISS; IEA; ISO
- Grin2b: is active in, IDA (part of parallel fiber to Purkinje cell synapse) PMID:19666514 | located in, IDA PMID:16157280; IDA (part of neuron) PMID:23159309; IEA; ISO
- Trpc1: is active in, IDA (part of cerebellum) PMID:14614461
- Cask: located in, IDA PMID:18596612 | part of, IDA PMID:18596612
- Rims1 (regulating synaptic membrane exocytosis 1): is active in, IBA | located in, IDA PMID:9252191; IEA
- Erc2: located in, IDA PMID:12163476
- P2rx2: located in, IDA PMID:10974431
- Septin3: located in, IDA PMID:18466330
- Pde2a (phosphodiesterase 2A): located in, ISS; ISO
- Snph: is active in, IDA PMID:12941459; IEP PMID:12941459 | located in, IDA PMID:12941459
- Slc4a8: is active in, ISO | located in, IEA; ISO
- Abcc8 (ATP binding cassette subfamily C member 8): is active in, IDA PMID:14645230; NAS PMID:14645230
- Chrm1: is active in, IDA (part of striatum) PMID:8182478
- Cntnap4: is active in, ISO | located in, ISO
- Kcna1: is active in, IDA (part of calyx of Held) PMID:14614103 | located in, IDA PMID:17869444; IEA
- Snap25: is active in, IDA (part of hippocampal formation) PMID:7698978; IEP (part of hippocampal formation) PMID:7698978 | located in, IEA; ISO
- Gabra6: located in, IDA PMID:17303643
- Scn11a: is active in, IDA (part of glutamatergic synapse; part of dorsal root ganglion) PMID:19162133
- Grik3: is active in, IDA (part of cochlear hair cell ribbon synapse) PMID:24858010; IBA
- Oprd1: is active in, IDA (part of spinal cord) PMID:7666182
- Igsf21: is active in, IBA | located in, ISS; IEA; ISO
- Adra1a (adrenoceptor alpha 1A): is active in, IDA (part of dopaminergic synapse; part of striatum) PMID:22588352; IDA (part of glutamatergic synapse; part of striatum) PMID:22588352; IDA (part of GABA-ergic synapse; part of striatum) PMID:22588352
- Htr1a: is active in, EXP (part of GABA-ergic synapse; part of hippocampal formation) PMID:10381597; IDA (part of GABA-ergic synapse; part of hippocampal formation) PMID:10381597
- Efnb1: is active in, IDA (part of glutamatergic synapse; part of neocortex) PMID:19915143; IBA
- Snap91: located in, IDA PMID:11977118; IDA PMID:17640037
- Casr: is active in, IDA (part of neocortex) PMID:20052292; IEP (part of neocortex) PMID:20052292
- Syt7: is active in, IDA (part of hippocampal mossy fiber to CA3 synapse) PMID:11395007; IDA (part of brainstem) PMID:11395007; IDA (part of hippocampal formation) PMID:11395007; IEP (part of hippocampal mossy fiber to CA3 synapse) PMID:11395007; 2 more | located in, ISS; IEA; ISO
- Marcksl1: is active in, IDA (part of brain) PMID:8557647; IEP (part of brain) PMID:8557647
- Slc6a7 (solute carrier family 6 member 7): is active in, IDA (part of Schaffer collateral - CA1 synapse) PMID:9870934; IDA (part of glutamatergic synapse; part of striatum) PMID:9870934; IDA (part of brain) PMID:9870934
- Atp2b1: is active in, ISO | located in, ISS; IEA; ISO
- Kcnc4: is active in, IDA (part of calyx of Held) PMID:14614103; IDA (part of glycinergic synapse; part of spinal cord) PMID:15207333; IDA (part of glutamatergic synapse; part of spinal cord) PMID:15207333; IDA (part of brainstem) PMID:15207333; 1 more
- Grin2d: located in, IDA (part of neuron) PMID:23159309
- Fbxo45: located in, EXP PMID:19996097; IEA
- Kcnc1: is active in, IDA (part of calyx of Held) PMID:14614103; IDA (part of cerebellum) PMID:20857303; IBA | located in, IEA
- Slc6a2 (solute carrier family 6 member 2): is active in, IDA (part of cerebral cortex) PMID:10753308; IDA (part of superior cervical ganglion) PMID:10753308; IBA
- Kctd8: is active in, ISO | located in, IEA
- Kcnj11: is active in, IDA (part of glutamatergic synapse; part of hippocampal formation) PMID:17883401
- Adgrl1: is active in, IDA (part of glutamatergic synapse; part of brain) PMID:21724987; IDA (part of glutamatergic synapse; part of hippocampal formation) PMID:21724987; IEP (part of glutamatergic synapse; part of brain) PMID:21724987; IEP (part of glutamatergic synapse; part of hippocampal formation) PMID:21724987; 3 more | located in, IEA
- Unc13a: is active in, IBA | located in, EXP PMID:7559667; IDA PMID:8999968; IEA
- Chrna4 (cholinergic receptor nicotinic alpha 4 subunit): is active in, IDA (part of striatum) PMID:24607281; IEP (part of striatum) PMID:24607281; ISO | located in, IDA PMID:22593584; IEA
- Drd4: is active in, IDA (part of basal ganglion) PMID:14519509
- Gabbr1: is active in, IDA (part of glutamatergic synapse; part of hippocampal formation) PMID:14657159; IDA (part of GABA-ergic synapse; part of hippocampal formation) PMID:14657159; IDA (part of brainstem) PMID:17924569 | located in, IEA; ISO
- Grm3 (glutamate metabotropic receptor 3): is active in, ISO | located in, IEA; ISO
- Adora2a: is active in, IDA (part of medulla oblongata) PMID:16952160 | located in, IDA PMID:16481441; IDA (part of nucleus of solitary tract) PMID:16952160
- Chrm3: is active in, IDA (part of glutamatergic synapse; part of striatum) PMID:8182478
- Aph1a: is active in, IDA (part of brain) PMID:20126630; IEP (part of brain) PMID:20126630
- Oprm1: is active in, IDA (part of striatum) PMID:11312309
- Adora3: located in, IDA PMID:14502093
- Unc13c: is active in, IBA | located in, IEA
- Ncstn: is active in, IDA (part of brain) PMID:20126630; IEP (part of brain) PMID:20126630
- Rims3: is active in, IBA
- Rab3gap2: is active in, IBA
- Adora1: is active in, IDA (part of medulla oblongata) PMID:16952160 | located in, IDA PMID:16481441; IDA (part of nucleus of solitary tract) PMID:16952160
- Nrxn1: is active in, ISO | located in, ISS; ISS (part of hippocampal pyramidal neuron); ISS (part of CA1 stratum radiatum); IEA; 1 more
- Chrna7: is active in, IDA (part of hippocampal formation) PMID:11588172; IDA (part of striatum) PMID:24607281; IEP (part of striatum) PMID:24607281; IBA; 1 more | located in, IDA PMID:12077196
- Grin1 (glutamate ionotropic receptor NMDA type subunit 1): is active in, IDA (part of parallel fiber to Purkinje cell synapse) PMID:19666514 | located in, IDA (part of neuron) PMID:23159309
- Apbb1: located in, IDA PMID:16330549
- Grik1 (glutamate ionotropic receptor kainate type subunit 1): is active in, IDA (part of glutamatergic synapse; part of dorsal root ganglion) PMID:16360275; IBA | located in, ISO
- Fosl1 (FOS like 1, AP-1 transcription factor subunit): located in, IDA PMID:10891591
- Igsf8: is active in, EXP (part of hippocampal mossy fiber to CA3 synapse) PMID:33057002; IDA (part of hippocampal mossy fiber to CA3 synapse) PMID:33057002
- Ptprs: is active in, IDA (part of glutamatergic synapse; part of hippocampal formation) PMID:21262467; ISO | located in, IEA
- Ppfia2: is active in, IDA (part of cerebral cortex) PMID:11931740
- Kctd12b (potassium channel tetramerization domain containing 12b): is active in, IEA | located in, IEA
- Gripap1: is active in, IBA | located in, IDA PMID:10896157
- Htr7: is active in, IDA (part of spinal cord) PMID:16082681
- Grm1: located in, IDA PMID:11530226
- Unc13b: is active in, IBA
- Grin3b: located in, IDA (part of neuron) PMID:23159309
- Drd2: is active in, IDA (part of glutamatergic synapse; part of amygdala) PMID:18340460; IDA (part of GABA-ergic synapse; part of amygdala) PMID:18340460; IBA; IEA; 1 more | located in, IEA
- Slc6a4: is active in, IDA (part of serotonergic synapse; part of striatum) PMID:10460242
- Nptn (neuroplastin): located in, IDA PMID:11431460

Genes annotated directly: is active in, IEA; ISO (12):
- Ano1 (anoctamin 1)
- Ano2 (anoctamin 2)
- Cntn1 (contactin 1)
- Cntn5 (contactin 5)
- Epha4 (Eph receptor A4)
- Ephb2 (Eph receptor B2)
- Gabrr1 (gamma-aminobutyric acid type A receptor subunit rho 1)
- Gpr151 (G protein-coupled receptor 151)
- Kcnj3 (potassium inwardly-rectifying channel, subfamily J, member 3)
- Pcdh17 (protocadherin 17)
- Rgs7bp (regulator of G-protein signaling 7 binding protein)
- Rgs9 (regulator of G-protein signaling 9)

Genes annotated directly: located in, IEA (5):
- Apbb1ip (amyloid beta precursor protein binding family B member 1 interacting protein)
- Lrrc4b (leucine rich repeat containing 4B)
- Pcdh8 (protocadherin 8)
- Dtnbp1 (dystrobrevin binding protein 1)
- Il31ra (interleukin 31 receptor A)

Genes annotated directly: is active in, ISO (25):
- Slc1a7 (solute carrier family 1 member 7)
- Fxyd6 (FXYD domain-containing ion transport regulator 6)
- Ctnnb1 (catenin beta 1)
- Adam23 (ADAM metallopeptidase domain 23)
- Gnao1 (G protein subunit alpha o1)
- Kcnj6 (potassium inwardly-rectifying channel, subfamily J, member 6)
- Cacna1e (calcium voltage-gated channel subunit alpha1 E)
- Cntn6 (contactin 6)
- Rac1 (Rac family small GTPase 1)
- Cnr1 (cannabinoid receptor 1)
- Erbb2 (erb-b2 receptor tyrosine kinase 2)
- Flrt2 (fibronectin leucine rich transmembrane protein 2)
- Rgs7 (regulator of G-protein signaling 7)
- Podxl (podocalyxin-like)
- Septin7 (septin 7)
- Scn2a (sodium voltage-gated channel alpha subunit 2)
- Htr1b (5-hydroxytryptamine receptor 1B)
- Erbb4 (erb-b2 receptor tyrosine kinase 4)
- Cxadr (CXADR cell adhesion molecule)
- Cadm1 (cell adhesion molecule 1)
- Glra3 (glycine receptor, alpha 3)
- Slc1a6 (solute carrier family 1 member 6)
- Kcnj9 (potassium inwardly-rectifying channel, subfamily J, member 9)
- Napepld (N-acyl phosphatidylethanolamine phospholipase D)
- Gnb5 (G protein subunit beta 5)

Genes annotated directly: located in, ISS; IEA; ISO (8):
Zdhhc17, Otof, Pi4k2a, Gpr158, Slc5a7, Fmr1, Tenm2, Nrxn3

Genes annotated directly: located in, ISO (8):
- Scrib (scribble planar cell polarity protein)
- Adam11 (ADAM metallopeptidase domain 11)
- Cadps2 (calcium dependent secretion activator 2)
- Dennd1a (DENN domain containing 1A)
- Nectin1 (nectin cell adhesion molecule 1)
- Stx3 (syntaxin 3)
- Syp (synaptophysin)
- Mpp4 (MAGUK p55 scaffold protein 4)

Shown not to apply (1):
- Cacna1c : located in, IDA PMID:15140941

Further genes annotated to more specific terms (63):
- Afdn (afadin, adherens junction formation factor)
- Ap2m1 (adaptor related protein complex 2 subunit mu 1)
- Canx (calnexin)
- Syt11 (synaptotagmin 11)
- Ntng1 (netrin G1)
- Cyth1 (cytohesin 1)
- Ctnna2 (catenin alpha 2)
- Cacna2d2 (calcium voltage-gated channel auxiliary subunit alpha2delta 2)
- Stxbp5 (syntaxin binding protein 5)
- Cacna1d (calcium voltage-gated channel subunit alpha1 D)
- P2ry1 (purinergic receptor P2Y1)
- Celsr3 (cadherin, EGF LAG seven-pass G-type receptor 3)
- C1qa (complement C1q A chain)
- Cltb (clathrin, light chain B)
- Grm4 (glutamate metabotropic receptor 4)
- Cplx3 (complexin 3)
- Cltc (clathrin heavy chain)
- Cacna2d1 (calcium voltage-gated channel auxiliary subunit alpha2delta 1)
- Itga3 (integrin subunit alpha 3)
- Cdh10 (cadherin 10)
- Clta (clathrin, light chain A)
- Dnajc6 (DnaJ heat shock protein family (Hsp40) member C6)
- C1qc (complement C1q C chain)
- Ntng2 (netrin G2)
- Cacna1h (calcium voltage-gated channel subunit alpha1 H)
- Stx2 (syntaxin 2)
- Cacna2d3 (calcium voltage-gated channel auxiliary subunit alpha2delta 3)
- Ctbp1 (C-terminal binding protein 1)
- Gabra2 (gamma-aminobutyric acid type A receptor subunit alpha 2)
- P2rx1 (purinergic receptor P2X 1)
- Adra2a (adrenoceptor alpha 2A)
- Dnm1 (dynamin 1)
- Ap2b1 (adaptor related protein complex 2 subunit beta 1)
- Scn8a (sodium voltage-gated channel alpha subunit 8)
- Vdac1 (voltage-dependent anion channel 1)
- Flot2 (flotillin 2)
- Gria4 (glutamate ionotropic receptor AMPA type subunit 4)
- Stxbp1 (syntaxin binding protein 1)
- Kcnma1 (potassium calcium-activated channel subfamily M alpha 1)
- Kcnj8 (potassium inwardly-rectifying channel, subfamily J, member 8)
- Phb1 (prohibitin 1)
- C1qb (complement C1q B chain)
- Ntm (neurotrimin)
- Atp2b4 (ATPase plasma membrane Ca2+ transporting 4)
- Stx11 (syntaxin 11)
- Cacna1a (calcium voltage-gated channel subunit alpha1 A)
- Lpar2 (lysophosphatidic acid receptor 2)
- Dgki (diacylglycerol kinase, iota)
- Nrg1 (neuregulin 1)
- Apba1 (amyloid beta precursor protein binding family A member 1)
- P2ry4 (pyrimidinergic receptor P2Y4)
- Tenm3 (teneurin transmembrane protein 3)
- Ap2s1 (adaptor related protein complex 2 subunit sigma 1)
- Ryk (receptor-like tyrosine kinase)
- Pip5k1c (phosphatidylinositol-4-phosphate 5-kinase type 1 gamma)
- Gabra3 (gamma-aminobutyric acid type A receptor subunit alpha 3)
- Fzd3 (frizzled class receptor 3)
- Hcn1 (hyperpolarization-activated cyclic nucleotide-gated potassium channel 1)
- Gabrb1 (gamma-aminobutyric acid type A receptor subunit beta1)
- P2ry2 (purinergic receptor P2Y2)
- Dnm1l (dynamin 1-like)
- Gpm6a (glycoprotein m6a)
- Gabrb2 (gamma-aminobutyric acid type A receptor subunit beta 2)
